PRDM10 (PR/SET domain 10)
Homo sapiens, ChEA3 tissue library, heart

Content: genes co-expressed with the factor in samples of this tissue

Co-expressed genes (300):
ZFYVE9, ICE1, MED1, BTBD7, RNF111, TNKS, AHCTF1, CAMSAP2, SEC24B, USP32, ZNF318, FBXO34, ZBTB33, SENP5, NCBP1, MED23, ZNF623, PIK3R4, TMEM184C, NUP98, ZNF507, ZNHIT6, UGGT1, TNKS2, ZW10,
SUDS3, IPO8, ATF2, RIMOC1, NUP153, PHF20, RFX7, DNAJC16, KLHL20, CDK13, ZNF35, BAZ1B, WAPL, ETV3, ARFGEF1, DNAJC13, TMED8, EIF4G2, ZFR, PPP4R3A, LATS1, VEZT, ANKRD17, EXOC8, DHX8,
PDZD8, SKIC3, EPC2, SLC30A6, SETD2, TLK1, ZNF669, TCF12, TTC17, MIA3, RANBP2, NOM1, COG3, PALS1, UBE4A, GPD2, CHD2, UTP14C, ZBTB24, TPP2, PRP4K, CHD8, RBSN, ARID4B, FARP2,
TRIM5, TOPORS, OXSR1, NBN, CD2AP, PWWP2A, ZXDB, MTMR2, AKAP10, CLTC, TAF2, FAM120B, RASSF8, SOCS4, ZCCHC4, NOL8, TRNT1, EMSY, KANSL1, DDX59, N4BP1, OTUD4, CUL2, PRORP, ZNF518B,
SRBD1, WDR48, SYNRG, USP38, EXOC5, OTUD3, USP25, POLR2D, VPS54, GIGYF2, ATF6, ACACA, AGPS, INVS, CLINT1, XPO7, FOXJ3, HTT, HIVEP1, ZKSCAN8, MSL2, SRFBP1, KBTBD2, APC, ZHX1,
COA7, USP7, LUZP1, PRDM15, NIPBL, PPP4R1, ICE2, MED17, LRP6, CAPRIN1, HEATR6, AKAP11, CCDC6, APAF1, YTHDC2, ZBTB34, ZDHHC13, TNRC6A, WWC2, OSBP, ZSCAN22, CEP104, UTP20, TRMT10B, SEC23IP,
WDR35, PIK3C3, GPALPP1, LIN54, SYNJ1, HECTD1, ZFC3H1, BAG5, CTNND1, DDX20, MAP3K7, TP53BP1, AP3B1, CAPN7, SDAD1, DCAF1, TMEM131, MAN1A2, FHIP2A, DPY19L1, DCAF17, C8orf44, ZNF473, USP8, FMNL2,
GEMIN5, RBAK, TSR1, SCAF11, POLR2B, SEC24A, FAM193A, MTNAP1, NOC3L, MAPK8, NR2C2, CNOT4, TNPO1, JADE3, RPRD2, GDI2, S100PBP, NUP58, TBK1, RNF34, TEAD1, RCOR1, AASDH, TRIM37, CMTR2,
WDCP, CKAP5, INTS2, SPTLC2, LPIN2, NAA35, DDX52, VIRMA, PRPF8, AGFG1, SPAG9, RAPGEF6, SP1, RPS6KC1, NUFIP2, FKTN, MTOR, GALC, THAP12, RNGTT, TLK2, FNDC3B, GPATCH8, BPNT2, TCEANC2,
ZKSCAN5, TTC27, KIF3A, OSBPL8, ECD, TOPBP1, ITCH, RBBP5, ZNF207, SCAF8, ZMYM5, SF3B1, RBM27, TATDN2P2, ABRAXAS2, LEMD3, SECISBP2L, ATP11B, BRCC3, RYK, EIF2S1, MID2, POLR3C, POGK, ADAM10,
NPHP3, EIF3A, ZNF616, KLHL9, PRMT3, BDP1, NSD3, SMC5, ANAPC1, FAM120C, CDC23, CRNKL1, LARS1, PLAA, RP11-437B10.1, STAG1, PTPN14, GEN1, OTULIN, BLTP3B, ZNF823, IPO7, ATMIN, ZNF532, RUFY3,
ARHGAP21, CTR9, KIAA0753, ZDBF2, RPL32P3, VPS4B, STXBP3, GUF1, TCF20, TRAPPC10, SON, PIP5K1A, PCGF6, SMARCAD1, THUMPD1, SLC71A1, ZKSCAN4, TTI1, STAU1, ZSCAN25, HIPK1, SS18, ESCO1, SEPTIN10, NEDD1
